Organism: Homo sapiens
Source: Harmonizome
SNP-phenotype associations curated by ClinVar users from various sources

## Narcolepsy
A sleep disorder that involves an excessive urge to sleep at inappropriate times, such as while at work. (Human Disease Ontology, DOID_8986)
Genes: HCRT

## Keratosis follicularis
OMIM mapping confirmed by DO. [SN]. (Human Disease Ontology, DOID_2734)
Genes: ATP2A2

## Hypogonadotrophic hypogonadism
Hypogonadotropic hypogonadism is characterized by reduced function of the gonads (testes in males or ovaries in females) and results from the absence of the gonadal stimulating pituitary hormones: follicle stimulating hormone (FSH) and luteinizing hormone (LH). (Human Phenotype Ontology, HP_0000044)
Genes: FGFR1, HS6ST1, PROKR2, TACR3

## Geroderma osteodysplastica
Geroderma osteodysplastica (GO) is characterized by lax and wrinkled skin (especially on the dorsum of the hands and feet and abdomen), progeroid features, hip dislocation, joint laxity, severe short stature/dwarfism, severe osteoporosis, vertebral abnormalities and spontaneous fractures, and developmental delay and mild intellectual deficit. (Orphanet Rare Disease Ontology, Orphanet_2078)
Genes: GORAB

## Trichomegaly
Genes: FGF5

## Cholecystitis
A cholangitis that is an inflammation of the gallbladder. (Human Disease Ontology, DOID_1949)
Genes: ABCB4

## Mucopolysaccharidosis, MPS-IV-A
Genes: GALNS

## Somatotroph adenoma
Genes: AIP, MIR6752

## Schizencephaly
The presence of a cleft in the cerebral cortex unilaterally or bilaterally, usually located in the frontal area. (Human Phenotype Ontology, HP_0010636)
Genes: COL4A1

## Pyridoxine-dependent epilepsy
Genes: ALDH7A1

## Currarino triad
Genes: MNX1

## Pleuropulmonary blastoma
A pulmonary blastoma that derives_from the lung or pleural cavity. (Human Disease Ontology, DOID_4769)
Genes: DICER1

## Elliptocytosis 2
Genes: SPTA1

## Paragangliomas 1
Genes: SDHD

## Osteoporosis
Reduction of bone mass without alteration in the composition of bone, leading to fractures. Primary osteoporosis can be of two major types: postmenopausal osteoporosis (OSTEOPOROSIS, POSTMENOPAUSAL) and age-related or senile osteoporosis. (Experimental Factor Ontology, EFO_0003882)
Genes: COL1A2

## Phenylketonuria
An amino acid metabolic disorder that is characterized by a mutation in the gene for the hepatic enzyme phenylalanine hydroxylase (PAH), rendering it nonfunctional. (Human Disease Ontology, DOID_9281)
Genes: PAH

## Adrenoleukodystrophy
A leukodystrophy that disrupts the breakdown of very-long-chain fatty acids resulting in progressive brain damage, failure of the adrenal glands and eventually death. (Human Disease Ontology, DOID_10588)
Genes: ABCD1, BCAP31

## Pseudoneonatal adrenoleukodystrophy
Genes: ACOX1

## Lissencephaly 5
Genes: LAMB1

## Paragangliomas 4
Genes: SDHB

## Hyperprolactinemia
An acquired metabolic disease that has_material_basis_in the presence of abnormally-high levels of prolactin in the blood. (Human Disease Ontology, DOID_12700)
Genes: PRLR

## Lissencephaly 1
Genes: PAFAH1B1

## Ethylmalonic encephalopathy
Genes: ETHE1

## Osteochondritis dissecans
An ischemic bone disease that results_in necrosis located_in epiphysis. (Human Disease Ontology, DOID_84)
Genes: ACAN

## Nephronophthisis 12
Genes: TTC21B

## Dystonia 24
Genes: ANO3

## Secondary hypothyroidism
A type of hypothyroidism that results from a defect in thyroid-stimulating hormone secretion. (Human Phenotype Ontology, HP_0008245)
Genes: TSHB

## Axenfeld anomaly
Axenfeld's anomaly is a bilateral disorder characterized by a prominent, anteriorly displaced Schwalbe's line (posterior embryotoxon) and peripheral iris strands which span the anterior chamber angle to attach to Schwalbe's line. (Human Phenotype Ontology, HP_0001492)
Genes: FOXC1

## Axenfeld-rieger anomaly
Genes: FOXC1

## Hypochondroplasia
An osteochondrodysplasia that has_material_basis_in mutation in the FGFR3 gene which affects ossification of cartilage and results_in short limb dwarfism. (Human Disease Ontology, DOID_0080041)
Genes: FGFR3


Collection: ClinVar Gene-Phenotype Associations
